Organism: Homo sapiens
Source: Harmonizome dataset GO Biological Process Annotations 2023
Set type: biological process
Association: gene-biological process associations from curated gene annotations
Measurement: association by literature curation

Genes (36):
- TDRD12 (tudor domain containing 12)
- ZC3H7B (zinc finger CCCH-type containing 7B)
- MAEL (maelstrom spermatogenic transposon silencer)
- SPOUT1 (SPOUT domain containing methyltransferase 1)
- PRKRA (protein activator of interferon induced protein kinase EIF2AK2)
- TERT (telomerase reverse transcriptase)
- TDRD9 (tudor domain containing 9)
- HENMT1 (HEN methyltransferase 1)
- FKBP6 (FKBP prolyl isomerase family member 6 (inactive))
- SNIP1 (Smad nuclear interacting protein 1)
- TARBP2 (TARBP2 subunit of RISC loading complex)
- ANKRD34C (ankyrin repeat domain 34C)
- PUM1 (pumilio RNA binding family member 1)
- AGO4 (argonaute RISC component 4)
- MOV10L1 (Mov10 like RNA helicase 1)
- GPAT2 (glycerol-3-phosphate acyltransferase 2, mitochondrial)
- TEX15 (testis expressed 15, meiosis and synapsis associated)
- ZC3H7A (zinc finger CCCH-type containing 7A)
- PNLDC1 (PARN like ribonuclease domain containing exonuclease 1)
- AGO3 (argonaute RISC catalytic component 3)
- ANKRD34A (ankyrin repeat domain 34A)
- PIWIL1 (piwi like RNA-mediated gene silencing 1)
- DICER1 (dicer 1, ribonuclease III)
- PLD6 (phospholipase D family member 6)
- TRIM71 (tripartite motif containing 71)
- TDRD1 (tudor domain containing 1)
- TSN (translin)
- EXD1 (exonuclease 3'-5' domain containing 1)
- PUM2 (pumilio RNA binding family member 2)
- ASZ1 (ankyrin repeat, SAM and basic leucine zipper domain containing 1)
- TDRKH (tudor and KH domain containing)
- AGO1 (argonaute RISC component 1)
- TSNAX (translin associated factor X)
- ANKRD34B (ankyrin repeat domain 34B)
- AGO2 (argonaute RISC catalytic component 2)
- DDX4 (DEAD-box helicase 4)

Gene set: regulatory ncRNA processing
The process in which a double-stranded RNA precursor is processed into short (20-30 nt) fragments. RNA cleavage is catalyzed by a Dicer endonuclease. (Gene Ontology, GO_0070918)
Link: http://amigo.geneontology.org/amigo/term/GO_0070918
